PD139255
Homo sapiens, Probes & Drugs

Targets (4):
- MURB: covalent
- CAVIN4 (caveolae associated protein 4): covalent
- MURD: covalent
- MURE: covalent
